Organism: Homo sapiens
Source: miEAA, miRTarBase mature

microRNAs (3):
hsa-miR-1260b, hsa-miR-122-5p, hsa-miR-26a-5p

microRNA set: ZNF233
